Factor: ELK3 (ETS transcription factor ELK3) (part 2 of 4)
Species: Homo sapiens
Database: GTRD 20.06
Method: at least one ChIP-seq meta-cluster of the factor in the promoter, -1000 to +100 bp from the transcription start site

Bound genes, continued:
KRT84, CCDC83, TOP2A, SORBS2, APOC1, MRPL16, HIGD2AP1, ADAP1, CLTC, ENSG00000250938, ENSG00000258153, AF106564.1, LINC02560, SNU13, BCL2L1, GDF15, PKN3, ENSG00000264538, HNRNPUL1, HLA-F-AS1, NDUFA11, GMIP, KGD4, MACF1, GMFB,
ENSG00000254799, ENSG00000277542, FOXN3, SPPL2B, PIAS4, MPP1, LRBA, ENSG00000228098, TBC1D14, HEXIM1, VCL, ZNF551, AL049840.3, MIR4710, RPS26, SPTLC2, AC011468.5, VTI1B, TADA2A, SLC6A9, DDHD1, SEPTIN9-DT, NHLRC3, MED6, CCND1,
C9orf78, XPOT, ACOT13, ENSG00000214826, PACS2, ENSG00000251396, ENSG00000259088, MIR6749, TTC16, CCDC146, TP53BP1, LIPA, AL034374.1, USP37, E4F1, MACO1, HYAL2, SLC35A4, UBOX5, ENSG00000259068, MIR212, TRAPPC14, ENSG00000236939, CINP, AC003986.1,
SEM1, ENSG00000231304, HDAC10, ZNF684, SEPTIN7, WDFY1, ENSG00000223745, NUCB2, ARHGAP17, TAGLN, ZZZ3, SYNGAP1, C22orf46P, TTLL13, SARDH, TMEM14B, ENSG00000272104, CCDC6, FURIN, SPATA7, BCL6B, TXLNA, CELF1, GTF3C6, ZNF562,
XRCC2, RRAGC-DT, MIR6882, MIR5588, ICE1, ABCC3, KRABD5, MAP4K3-DT, ZNF121, ZC3H11A, ZNF239, RPE, ENSG00000279491, IPCEF1, OST4, CANX, SMNDC1, TCTN3, CGN, AC034102.3, LINC02288, NCOR2, ENSG00000268173, MRPL15, MYCBP,
SLC4A3, PAOX, ENSG00000272894, GUK1, PARP11, TPD52L1, ATMIN, ENSG00000279708, MTA3, HECW1, ZFYVE28, TICAM1, SPEG, BMPER, PLAU, ENSG00000260101, EHMT1, TENT5C, ART4, SAP30L, TAF6L, ABHD14B, GSN, CHMP7, RPL7AP12,
ASAP2, ABHD17B, SERPINE1, KATNIP, AC016257.1, KLK4, PRNP, TXLNB, AC004895.1, THEM6, MCAM, RBMX2P1, ENSG00000236858, BACE2, ENSG00000148362, ANAPC10, ENSG00000279638, NGDN, PISD, KRT8P5, CLPP, NHLRC2, MAF1, ACVRL1, DBNDD2,
ZEB2, MIR6853, LTB4R2, ENSG00000124224, ATG2A, GCDH, TDRD3, MYNN, DRAP1, POLG-DT, TSNAX-DISC1, VDAC3, SNRPB, CFAP206, DCAF15, PSMB7, RRBP1, INO80E, RAD23A, ENSG00000264772, AL020997.2, SMAD2, DNAJC7, KCTD18, ENSG00000259700,
KATNB1, TRMT10A, NUCB1, REX1BD, ABLIM2, OR9G4, ACAN, ZHX1, ENSG00000280186, PIK3CB, ZC3H3, GFM1, IKBKG, COX17, CYB5R3, KAT2B, PFKFB4, TAF1A-AS1, STKLD1, ENSG00000272205, ENSG00000171714, RNU1-32P, ERN1, AC009061.1, LOC124900372,
GLCE, SRD5A1, CNTNAP1, JMJD4, PPTC7, ARHGEF2, CKS1B, TTYH2, PPP2R2C, SLC2A4, DEPTOR, TIMMDC1, LINC01270, ATXN1, ENSG00000250900, ENSG00000276771, USP48, ZNF462, POLR1A, CNOT2, TEX10, RPS7P1, EXOC3, ENSG00000212127, NSD2,
BLTP3A, PLEKHA8P1, SLC1A5, CABP4, CHI3L1, OSBPL10, AFG3L2, ZNF800, LINC03100, PSMD8, TRMT13, CORO1C, LONRF3, AC093904.1, MRPS18B, RNF6, ENSG00000253355, MTURN, GALT, AARS1, ENSG00000267282, DDX50, RPL29, SNHG1, AP3S2,
LOC101927702, STC2, ATG4A, ENSG00000262470, DDX56, INTS6, KIF21A, CASC3, CRYBB2P1, MIR3189, RFX5-AS1, MTMR14, YJU2B, ZFP69B, GTF3A, HOXB3, HMGN2, IFTAP, PINX1, MTTP, APH1B, WNT3, ENSG00000236888, SLC35E1, EIF4A1P4,
MARCHF6, ZNF692-DT, ZNF527, ENSG00000223791, PRUNE2, C8G, PDF, SURF4, ZBTB37, EPC1, HEXD, CEP250, SRP14, RETREG3, LOC100505942, RAB11B-AS1, CDH5, ADAT2, STAG1, PSEN2, ARHGEF15, GMDS, LAMP3, ATAD1, IZUMO1,
BTBD10, AK3, PIP4P2, EIF2AK3, PTH1R, SNRPA1, ACP2, KLF8, MECOM, AC007220.1, LRRC37A3, LINC02722, MFF, INTS7, POLR2E, DCAF8, VIM-AS1, IL12A, PNMA2, C1orf220, AL133551.1, WNT10A, HDAC4-AS1, TMEM132C, AC026461.3,
RALY, ATP5MC2, NSMCE1-DT, KIF23-AS1, ZC3HC1, SPATS2, ZBTB45, BAIAP3, MYEOV, BAG5, MARK2, ENSG00000254979, TRMT1L, AL138831.2, SEMA4D, SNX11, PRAME, ENSG00000253582, ENSG00000272282, MYO1G, Z99572.1, ERF, ABHD10, FOXL2, MAPDA,
PIP4K2B, TMEM238, AUNIP, C5orf22, OTUD1, ZNF516, C2CD5, GBF1, E2F3, CETN2, R3HCC1L, PTRH1, LDLR, FBXL18, CAPRIN2, ZNF514, COL13A1, AC104123.1, NRAV, ENSG00000266708, CMTR1, ENO4, AC005342.1, ATF7-NPFF, WFDC3,
PRPF38A, CFAP251, NDUFS5, ZNF552, EPB41L2, ENSG00000275372, LENG8, ENSG00000226859, ZNF460-AS1, ENSG00000245112, PIGO, LACTB2, LINC01572, C7orf25, STAT5B, TNFRSF25, ENSG00000283619, RBM3, ENSG00000258968, CACTIN, C19orf25, CRLF3, ZNF425, SLC71A3P, ZNF644,
ENSG00000278013, CHMP1B, THAP7, TACSTD2, KHDC4, TMEM198, LOXL2-AS1, RAMAC, LINC01117, GLRX, TRIP11, XPNPEP3, CCNY, ATR, LGR6, TSPAN11, CYRIB, EHMT2, ARPC5, SYT7, NOC3L, TNFRSF10B, RRAGA, HLA-V, NUP43,
NR1H2, SENP2, EVL, ZNF697, PLEKHO2, CWC15, RAB5A, FAM174B, EBNA1BP2, ZBTB9, IL17RA, RPL37P20, CCDC62, PEX12, SLC30A6, GPR152, ENSG00000203706, ZNF280D, INPP5D, ST7-OT4, MIR22HG, SLC25A23, MIR221, ATP5MC1, TBC1D26,
TUBA3FP, ENSG00000259349, EEFSEC, ELOVL6, MRPS28, PRR13, MGLL, PROP1, ENSG00000273179, SSRP1, SRPX, TPMT, ZNF687, SLC44A1, MEGF10, ENSG00000256372, FHL2, AC010327.5, SULF2, HR, ADGRE2, ADCY2, ENSG00000279631, KCNQ1OT1, DPH2,
ACOT9, LONP2, LINC01703, DVL1, ZNF776, AC091212.1, PIGW, TIA1, PLCL1, ING3, ILF3-DT, NMD3, EMC9, NSUN4, ATPAF2, MTREX, PRDM2, CDC45, RAB11A, CXorf38, ENSG00000267047, KLF14, CHAMP1, ZC3H14, ZCCHC10P1,
VPS35L, SNCA, PSRC1, VPS53, JUNB, AC073176.1, MOB2, AP2M1, ACSL4, WDR70, RUSF1, VPS33B, METTL21A, SLC16A13, ARFRP1, DLG5, RPS3A, JMJD8, VPS37B, TTLL5, VTRNA1-1, SPIN1, LYPD5, SALRNA2, SNORD65C,
AC084211.1, ENSG00000279756, AC005785.1, EIF2AK4, IL17D, AC112219.2, FBXO15, ENSG00000274430, ERMARD, CCM2L, TSPAN6, ZNF225, ITPR1-DT, ADAMTS13, ENSG00000276784, SNHG19, AC009163.7, ENSG00000254732, MICA, ZER1, ERCC6L2, TMEM131L, LRRC78P, ATP7A, RNF139-DT,
AP001267.1, PRMT7, CD4, KLF16, ENSG00000251298, WDR24, CHIC2, UPK2, AL645941.1, ZNF316, SNF8, ABHD6, BAZ1A, MSH3, RPL22L1, STIM1, SLC39A7, ETV3, RN7SKP22, AP3M2, RNA5SP146, ZNF28, AC110769.2, LHX1, STN1,
C21orf58, SRSF3, GPR160, YBX1P4, LIMS2, BBOF1, EWSR1, ENSG00000271086, SNRPD1, ENSG00000260537, ENSG00000230185, MCRIP2, TOX4, ZSWIM4, RN7SL2, AC091133.3, ERBB3, KCNIP2-AS1, SNX16, KRT40, FBXW8, RILP, ENSG00000258957, RGMB-AS1, PPP4R3C,
LINGO1-AS3, ANKRD13D, F12, AL592494.2, ENSG00000271853, LGALS1, AP001160.2, SHQ1, MRPS18C, IQGAP1, YWHAE, RNF181, MCM4, PRRT3-AS1, MTLN, ALKBH8, AP000553.2, ZNF254, C11orf65, HMGCR, ENSG00000278077, TRIM33, AL035420.3, C9orf163, TBXAS1,
KANSL1, ENSG00000273249, DNAJC10, TMEM45A, HORMAD2-AS1, ZBED5-AS1, SERTAD3, BCDIN3D, MRPL53, CACNB4, GNB1, UBE2J2, ENSG00000258653, PDE6D, POLR3A, CATSPER2P2, MEF2C-AS1, MOB4, NAA15, SLC26A6, ENSG00000232065, NGRN, RPSA, BPHL, SAG,
NUDT21, PSMD7, PRKAB1, SPC24, MCF2L, ENHO, MORN3, TBC1D32, KIAA0232, ABHD17A, PIGP, RPS6KA5, LOC124900504, CPT2, DISC1, OPA3, TRMT2A, PKMYT1, BMS1, CDK13, DPH5, VEGFA, DNAAF11, ENSG00000265818, RAB8A,
TTC28, SOS2, SLC9B2, SYS1-DBNDD2, ADAR, YIPF5, ENSG00000227497, ENSG00000228791, COA1, CEBPG, SHC1, ZNF503-AS2, RAB3IL1, ZIC4, SAXO5, WNK2, ADGRB2, RSPH14, ENSG00000253917, ENSG00000264668, RNF141, LPIN1, ALG1, SERTAD1, HSPE1,
TAF10, UQCR10, TPRN, ENSG00000266943, KCND1, R3HDM2, ZNF423, ENSG00000224302, ACAD10, JADE2, GPHRB, ENSG00000224078, JMJD7, ENSG00000233058, CDK5R1, AL590787.1, ROMO1, IREB2, PMPCB, ZFYVE27, ENSG00000257043, SPTAN1, AKTIP, AP1B1, AC109347.2,
EHD1, LITAF, ENSG00000215440, MPRIP, LOC729732, MRPL4, HECTD2, ENSG00000281676, ZNF775, ENSG00000272822, RNF220, LINC01856, PPP4R3B, ENSG00000273269, VAMP7, HJURP, TMEM222, MESTIT1, DPM2, MAN2A1, TRIM64FP, USP42, LEPROT, P4HB, RUVBL2,
LATS1, COXFA4L3, ENSG00000231292, MAP4K1, PANK1-AS1, TAF8, USP38-DT, C1QBP, CPEB4, CDKN2C, MYOF, KCNIP3, TRIM4, TTC24, PLEKHG1, PDRG1, NOL10, ACVR1B, ENSG00000224680, PMS1, RETN, ENSG00000261215, AKT2, TSPAN31, TRA2B,
RAG2, TAGAP-AS1, BRWD3, CHKB, SQSTM1, AP002893.1, SFXN1, AIRIM, LINC00339, CNIH1, ENSG00000259522, ENSG00000252211, RTEL1, ENSG00000219682, MICOS10-DT, MUC12-AS1, LINC01978, RPL23AP79, SRSF5, ZNF841, TRUB1, SERINC5, CHCHD2, LINC00847, FER1L5,
ZRANB2-DT, TEDC1, HPS5, DIP2A, KLHL29, UMPS, MRPS23, SNORD95, APBB3, TXLNG, CWF19L1, BLOC1S5, GNAI1, STAG3, APBA2, ZBTB17, ZNF155, ANKRA2, ANKHD1, NQO2, RABL2A, ENSG00000258566, ACOT8, EME2, TLL2,
MSH5-SAPCD1, COL24A1, IKBKB-DT, YAE1-DT, ENSG00000259273, MIR3667HG, PRPSAP1, TBC1D29P, AC022392.1, LINC02777, VMAC, DECR1, CATSPER1, PLEKHF2, TSC1, ENSG00000235354, BLVRB, PDE1C, LRSAM1, ANKRD33, GIT1, PRPF18, SNORD73A, DCPH1, ZC3H7B,
TBC1D1, ENSG00000257808, ENSG00000214900, ARFIP1, SSR3, ENSG00000283408, ANKRD7, MSH6, ULK3, TAMALIN, AAMP, ZNF146, XRN1, LNC-LBCS, AMBRA1, HNRNPD, ALG2, LOC105370185, ENSG00000240429, C6orf89, ENSG00000279742, ENSG00000256632, USPL1, METTL1, HCCS-DT,
SNRPD2, UTS2B, MOV10L1, ENSG00000234709, ZNF830, DMAP1, RTEL1-TNFRSF6B, MIR4512, ZNF630, TRMT11, PSMC3, ENSG00000271134, PRSS55, BLVRBP1, ENSG00000249673, TMEM147-AS1, HMOX1, C6orf141, LINC01956, CATSPERT, LRRC58, RPS19, LOC124900366, CTTN, DPH1,
PIK3R1, AL359878.1, HSD17B12, NPM3, AC008764.6, ENSG00000230398, ACRBP, COG6, CHTF18, ENSG00000235214, SMAD3, NFE4, ATP8B3, NUDT16, NANS, GALNT16, DNASE1L1, RELL2, AC245884.1, TYW1, LINC02898, TMCC2, ENSG00000229744, MTERF2, ARNT,
DDX24, RN7SL521P, DPM3, MINDY3, NPAP1P6, OTULIN-DT, RBL2, KICS2, SNRPA1-DT, EPB42, LOC107985020, HNRNPH1, CD37, EPHA7, GTF2I, ARPC1BP1, DHRS12, PIP4K2A, GASK1B-AS1, TBX6, GAS2L1, MSANTD2-AS1, CIP2A, ENSG00000281311, SSUH2,
KCNK7, AC007250.1, IMPA1, CNOT8, C12orf43, DHX32, RPS7P3, RN7SL263P, RFXANK, RDH13, DNPEP, CBLL1, OGFR, C9orf72, ENSG00000267383, ENSG00000259970, ARPC5L, ANO4, STMN3, LINC01431, ZNF215, ENSG00000270673, ZNF148, DONSON, VCPIP1,
GPN1, NASP, AL359711.2, MRC2, AC008738.1, FAM174A-DT, ENSG00000248138, RBM28, FBXW4P1, ANKRD55, TUBB6, USP39, RPS13P8, MCM8-AS1, POLR2J3-UPK3BL2, IL10, CLTRN, ENSG00000182347, AL592295.4, RNASEH1, ASCC3, CENPL, ALG12, MAN2B2, FAM117A,
ZMYM4, ENSG00000279121, CAMKMT, ENSG00000255439, TBK1, ENSG00000201010, ARID3B, PPP5C, CAP1, SREK1, TATDN1, NUP35, MAPK6, OLA1, CXCL17, ENSG00000279691, NDC80, CDCA2, LOC124903670, ENSG00000249738, AC019349.1, HOXA4, VAT1, SLC37A3, MED14,
ENSG00000254215, METTL5, NEK11, SMC6, CRPPA, LMNTD2, ENSG00000259066, PPP4R2, MATN2, ITGB3BP, USF3, PGAP3, ENSG00000225511, AC012358.3, AL353803.2, ENSG00000248156, MAP3K2, ARL6IP6, TBC1D22A, AC016738.1, RBM27, KLF5, TUBB3, AC064836.3, TCF12,
EVA1A, SUGP2, CCP110, TRIM35, RNU6ATAC, MIR4638, RNU6-777P, MIRLET7I, MTERF1, TPR, ANKRD23, ARMC9, ENSG00000232104, AFF1, UBIAD1, LYRM1, MRPS2, ARHGAP28, ZNF213-AS1, LGALS3, AC005753.1, AL139412.1, REPS1, SIN3A, SPIRE2,
PLXNC1, AKAP8, AXDND1, ENSG00000225205, ZC3HAV1L, ENSG00000181222, SCAP, ELOA-AS1, FBXO38, FPGT-TNNI3K, RBM12B, RAD21, DET1, DIS3, AC079305.3, BDP1, AP003501.1, AP3D1, PCGF1, YWHAZ, ZDHHC20P1, CHPF, MAT2B, CCDC97, ENSG00000231711,
TMEM231, MED26, MRPS11, RBM15B, AFG1L, LOC101929566, SLC17A9, COXFA4, C1RL, ATP1A1-AS1, EXD3, DCAF1, ZKSCAN5, APOLD1, CENPA, ENSG00000214889, MSANTD1, MANBAL, ENSG00000251229, PIK3CD-AS1, KCNMB4, SACK1G, RBM7, PLEKHM1, TRIM45,
SLC41A2, RPA3, YAE1, TNKS, PSMD4, SERPINB6, C16orf86, FAM228B, MAP3K6, PPP6C, BCLAF1, ENSG00000237945, LSM8, CERS1, ENSG00000236021, PPP4R3B-DT, PEX11B, LINC01635, PROX1, RPGRIP1L, IL7R, DYRK1A, AC109349.1, ENSG00000255864, ENSG00000238022,
RPS20, ACTR1B, CARD9, AHNAK, KBTBD8, CKAP2L, SLC66A3, DUOXA2, DENND3-AS1, MIR593, PLAUR, SEC31A, LTV1, AARS2, SYAP1, WDR59, FANCM, MIR3934, AC074032.1, ETFRF1, PSME4, ATP6V0D1-DT, PHF8, SHROOM4, MAST3,
LIPG, GANAB, RTF2, RRP15, RNF14P2, TTK, TIGD4, LCDR, FBXL2, ZNF107, MST1R, DDX1, DNAJC25-GNG10, DNM1L, HMGXB4, LPCAT2, NINJ2, ENSG00000267321, RPS16, VTA1, ENSG00000259354, PPAN-P2RY11, DCAF12, NADK, SIL1,
CNIH3, SKIC2, ACOX3, ELMOD2, ZNF528-AS1, NKIRAS1, UBXN8, NOP56, IRF8, FBXO11, DCXR, CRYAB, ASAP3, PXDC1, C16orf89, SLC25A3, SNORD54, AL034428.1, SMPD4, ENSG00000245750, PDE4D, ACAD11, ENSG00000214145, TUNAR, FBXO32,
MINPP1, AC012615.1, COX10, ENSG00000283187, APLP1, NYAP1, FARP2, ZNF283, RIBC2, TMPO, ENSG00000276991, RN7SKP252, LBR, RAD18, SRRT, WDSUB1, INPP5K, ENSG00000259280, IP6K2, AC016027.1, ENSG00000272772, SYPL1, MTBP, ENSG00000248503, FXYD6,
RNU4ATAC, VMA12, NDFIP2-AS1, IGHVII-30-21, AC005540.1, FBXO31, ENSG00000268230, ANKRD16, CCDC40, ENSG00000214593, ORC5, CDK20, DUSP2, SCML1, KMT2A, GOLGA8B, LOC101929470, CZIB, IL21R-AS1, MTAP, NAA10, SURF1, MMP14, WRNIP1, MAGIX,
FTL, AP5Z1, ENSG00000260213, CROCC, ENSG00000236307, RPL7L1, EEF1G, IGLC6, EPM2A, MPPED2, EZR, GYG1, MARCHF7, DOCK4, SCARF2, ENSG00000215156, NME1, PANK3, AC010271.2, ENSG00000236255, YBX3, SEC61A1, GLMP, MTHFD1, MIR4470,
COPS7B, RPL26L1-AS1, SH3TC2-DT, TMED7-TICAM2, AP2A2, CCDC25, RPL32, MAGI3, BRWD1, ISG15, POLE, USP34, LILRB1, ALG14, MED10, LINC02541, TOMM20L, PIGN, ELFN1-AS1, MAPKAP1, FTH1P29, MAPK14, MRPL27, TENT2, ETFDH,
GPS2P2, PROCR, RBIS, ENSG00000223353, EIF5, ASB16-AS1, ZNF165, PSMB4, MATR3, PPP2R2D, RPLP0P3, CALHM6, ENSG00000283189, PIGH, PRSS30P, AGO1, SLC25A5, FOSL2-AS1, SLC29A1, SUDS3, RN7SL704P, NUDT16L1, TBC1D10B, ENSG00000254483, NUP205,
C5orf52, AIMP2, WDR1, AREG, BRCA2, KNSTRN, ENSG00000280544, ERCC1, WDR82, TMEM204, TMEM106A, CAPN9-AS1, ENSG00000196741, ITGA7, MRNIP, DPAGT1, MICU3, HAT1, GPC1-AS1, ENSG00000272081, ZNF443, SLC30A6-DT, TMEM126A, EMC2, SEPTIN7P13,
ENSG00000245958, ZNF579, NUDT3, TMEM184B, CAMK2D, LINC01347, ABCD1, RNU6-592P, ITGA3, RSRP1, STAT3, CNTD1, ENSG00000274760, ARL6, ENSG00000270024, ENSG00000280836, LOC101928994, NDUFAF3, STON2, GDF5, AL136172.1, MRPL42, RABGGTA, CASKIN1, ENSG00000270149,
ENSG00000258658, NDST2, CFAP91, EFTUD2, LINC01607, IFI16, ENSG00000253720, PLK4, ANAPC5, LOC101926907, FOXL1, SPPL2A, ITPRID2, CCDC28A-AS1, METRNL, SPOPL, KIFC3, CCT6B, DCAF6, BCL2L13, EMC10, RPS9, LINC02530, AP000769.2, AEBP2,
ARMC6, ENSG00000270324, GRM8, ZC3H4, ENSG00000223478, DUSP18, VPS8, NOM1, AHSA1, ENSG00000267360, HS3ST1, WDR73, CT83, KAT8, COMMD10, PML, TMCO1, ENSG00000256950, RNFT2, SBK3, PARVA, TXNDC16, DNAAF5, ZNF764, ZKSCAN8,
RB1CC1, FNDC1-AS1, TRAF1, PRKACB, ENSG00000255094, SAMD3, AC105935.1, SERPINA13P, ASL, OTUD5, GET3, C2orf72, SCAND3, CUL4B, TNFSF11, SEMA4C, DDX41, TSIX, ATP6V1E1, ZNF234, GNL1, TMEM25, CCR10, AC011450.1, L34079.3,
MAP3K1, ZNF417, MIR4733, SFXN2, RNVU1-15, MVK, ADNP, LAMA3, GIGYF2, TMED3, DOP1B, CAMSAP1, CEACAM7, MANF, ARHGAP31, ZDHHC5, SLC12A2-DT, IRGQ, LOC124903523, KANK3, TRANK1, RECQL, RSPH1, RNU7-134P, CTSB,
TKFC, MAP1LC3B2, ATG9B, ZAR1L, LINC02846, CORO7-PAM16, AC025287.2, PARP3, EPC2, AC016526.4, CGGBP1, ANO2, HERPUD2-AS1, CDK7, TMEM127, SCNN1D, ENSG00000237854, ENSG00000229766, MRPL21, GPATCH2, ENSG00000235267, LINC01013, CLDN7, RASL11B, RPL31,
C19orf47, IPPK, USO1, PRKACA, RNF115, CCDC91, SLX4IP, PTGFR, YIF1A, DELE1, SELENOH, LAMTOR5-AS1, ENSG00000279029, TINF2, WASF1, L3MBTL4, INAVA, AL591845.1, ENPP3, MLLT6, ATP1B3, G2E3, PPP1R10, ENSG00000139323, CFAP100,
LOC124900275, NMRK1, ENSG00000271855, EIF4E, ENSG00000233081, RPS15A, ALDH3B2, POLR3E, ERICH6, PITRM1, ACTR2, CCNYL1, MRPL32, HTRA2, ENSG00000256566, ZNF440, ZNF546, CCT2, IER2, PTCH2, ENSG00000232412, RRP7A, FERMT1, CHCHD5, SLU7,
ABRACL, RPS19BP1, SAP130, ENSG00000272617, NDUFAF7, ITK, SGMS2, MTERF4, PRCC, ZIM2-AS1, ENSG00000275674, SDCBP, ENSG00000225975, TMEM120B, SNORA36C, HIPK1-AS1, SF3B6, CENPU, RUVBL1, RNU6-797P, NUP107, C18orf54, MYO1B, MCM3, LOC105374971,
TMEM143, ZNF221, KRABD2, NR2F1-AS1, H2AJ, DBR1, ADCY4, CD164, SLC35D4, EXTL3, COL2A1, ENSG00000268992, TMEM259, AKAP5, RNF8, UFM1, RAB27A, ERI1, TTPAL, SBK1, FGFR2, DPY19L1, ENSG00000235121, HLA-DMB, EGLN2,
TTLL1, FBXL19, LOC100507250, SAMD4A, UBE2N, MTG1, LINC02018, FER, ELOVL7, METTL8, POM121, TMCO4, FGGY, ZNF609, ENSG00000270419, PTK7, ABCA11P, TMEM186, LINC01547, P2RX5-TAX1BP3, FKTN-AS1, LINC02891, ERI3, SCAANT1, GAR1-DT,
ARHGAP12, VMA21, CDK5RAP3, DRC4, TRIM69, MSANTD2, STK16, NRDC, COG8, CDNF, AC132872.1, ATP6V1D, RNF126, CHAF1A, TRIM63, AGBL2, ENSG00000254887, RMDN1, KCNS1, ENSG00000255508, SMARCD3, AC006449.2, UBAP2, ZMAT3, RPL34-DT,
ENSG00000279803, ATP5MG, HBA2, TIFAB, SPRED3, SLC26A4, KIF2A, ENSG00000227799, SAPCD2, ZEB2-AS1, AGPAT2, ENSG00000224616, RFC1, LINC01366, ENSG00000256209, DRC8, UBE2U, AC068831.6, LOC124904039, PNKP, PTCH1, AC024267.6, TMEM177, DCUN1D3, COX14,
PRRC2A, KDM4D, AASDHPPT, REN, ZFX-AS1, DVL2, ZNF140, AC011518.1, SETD5, MRPL9, ACKR3, SOCS2, WTAP, MISFA, KRTAP10-12, PSMB3, LINC01103, ENSG00000226435, RNA5SP338, FASTK, SNORA9, AC130343.2, IDH3A, ENSG00000246250, TRMT10B,
RMDN2, DUOX1, MIR3939, ENSG00000232503, PMEPA1, GTF2A2, IRF1, PHF23, FLT1, ENSG00000272172, RNU1-46P, ESM1, GLT8D2, ZNF875, EPB41L4B, SCX, KPNA6, DOT1L, PLEKHA8, GTF3C2, GSAP, FCAMR, ENSG00000279036, ENSG00000225981, ARL5A,
SCMH1, ENSG00000259863, LIMCH1, DDX19B, TLR1, FZD4, SUPT7L, SMARCA4, CALR3, ENSG00000283549, UXS1, ATF6-DT, ZKSCAN2-DT, COX11, PHF12, ENSG00000280331, ENSG00000233021, TMX1, HTT-AS, KCNT1, DOCK6, ZBED11, THAP9-AS1, CREB3L3, AC027449.1,
DNAH8, CARS2, PFDN5, SP7, OR5BT1P, ENSG00000263748, PRPF40B, POU6F2, SLC44A2, MOCOS, ENSG00000230555, ZNF503-AS1, MXD4, ATPSCKMT, SPACA5, RRN3P1, AL645941.3, AL391863.2, AL033384.1, ASNS, SMYD5, RCOR2, DYNLT4, CLOCK, ENSG00000176343,
ENSG00000253481, SSH3, WRN, RPL14, SLC38A12, CSF2RA, UBA2, SNORD61, ATAD5, GTPBP2, ENSG00000267598, PTPRO, GATM, DDIT4, SLC25A27, AC137590.2, PCP2, CLEC3B, MIR3131, ENSG00000227671, BX323046.1, RCHY1, TMUB2, AC005625.1, RAB3D,
DCDC1, ENSG00000279673, CBX1, WBP2, NSUN6, CCNT2, AC026202.2, LACC1, BLOC1S3, FBXO2, KCND2, NICOL1, C9, ENSG00000255949, SLC41A3, DDX10, NCOA7, FUCA2, SLC39A13, BMERB1, NOP16, GIHCG, SNORA57, TIMM50, SLC47A1P1,
CYB5D2, KDM1B, EML1, AL109945.1, NME5, TTC8, REXO2, SAMM50, TIMM29, RNA5SP491, AC009093.2, ZNF543, TIMM21, SPTLC1, NUBP2, RPL12P46, ENSG00000271938, PLEK2, LRRC7, TRMT44, AC024575.1, WDR43, AC091062.1, ENSG00000278650, NAIF1,
HAPSTR1, AL138762.1, DHX16, ENSG00000225931, OTUD4, EFNA5, GRSF1, PHKG2, FAM161A, GPRC5B, TTYH1, SEL1L, LRRFIP2, KRABD3, SF3B4, GAK, LSP1, ENSG00000223884, RWDD2B, CCNB1, ENSG00000224441, ENSG00000280277, ENSG00000272146, NPRL2, GLYCTK,
WASHC2FP, AC145285.6, AL132801.1, ZNF232-AS1, BLTP2, LOC124905349, BANP, VPS35, PPP1R12A, SLC25A43, ENSG00000261553, BIRC2, SIRT6, PHLDA3, ZKSCAN3, SEPTIN4, AC005757.1, MIR4728, TRAV36DV7, HSPA5, UBE2K, LINC01619, KAT5, RSPH3, PLD2,
TNKS2-DT, USP16, ACTN1, KLHDC4, ZNF407-AS1, AC008750.5, DBX1, ENSG00000254363, DCAF4, PACSIN2, GDPD5, COX8A, AC135178.2, DEPDC4, ZNF281, SMIM10L2B, LSM14B, MIA3, ARRDC2, ENSG00000133961, ENSG00000249494, LRRC45, DHFR2, COPS7A, NOCT,
CPS1, ENSG00000244239, ENSG00000261067, RNU6-454P, MAP4K3, SCN5A, A1BG, ROM1, TOP3B, GALC, MED17, MMUT, LRRIQ3, KLK11, TIGD7, NEAT1, ITPKC, SFTA2, NIPAL3, ENSG00000258325, S100PBP, P4HA3-AS1, CSTF3-DT, SNORD15A, ERCC3,
SPAG7, WIPI2, RPRD2, RBM25, MYO1C, CCDC38, DNM3, CARS1, SNIP1, PPIP5K2, MAU2, AC005899.6, PMPCA, CEP95, CFAP97, LTBR, TCEA1, DBNDD1, ENSG00000228293, ZNF674-AS1, FEZF1, TTC27, TICAM2, ENSG00000259251, MARCHF6-DT,
ENSG00000261868, UFD1, HP1BP3, MIR4258, ENSG00000260742, LINC02102, NEURL2, AC105094.2, FBXO7, SAXO6, EPHA5-AS1, SND1, ACVR1, SLC24A4, RAB7A, STK36, AC087280.2, ENSG00000269303, RTKN2, USP46-DT, AL358472.4, JPT1, RABGAP1L-DT, PRXL2C, ENSG00000258457,
HERPUD1, ENSG00000226284, MAN1B1-DT, LRRC25, MPG, RBM27-POU4F3, CSNK1E, LINC02583, AC100788.1, ENSG00000237499, SCFD2, WASHC4, KRT18P26, CHCHD3, PLK2, PCBP1-AS1, RNU6-1155P, IARS2, POP4, ENSG00000111671, AC092265.1, ENSG00000256633, MOK, LINC02314, MIR425,
CALCOCO1, AC074194.1, COQ7, AL353708.3, CTSC, TRAIP, VDAC2P4, KPNB1, MTMR9, LIMK2, SPNS1, AC026583.1, C11orf97, CSNK1A1, ENSG00000236617, CPEB1, ARHGEF33, GABRA2, AC087388.1, PDXP-DT, TMEM203, INO80C, NHSL2, ENSG00000249572, FBXO36,
ABCA4, TLL1, AKAP8L, ZNF585A, ENSG00000280129, MIR193BHG, OR7E14P, ADAMTSL2, MUTYH, ENSG00000261832, SP140, ENSG00000229388, HINT2, ATIC, ZNF407, SNRNP48, TRCR1, HELLS, COX7A2, GGA1, DNMBP-AS1, SIPA1L1, SIRPB2, ATP6V0D1, TMEM250,
TAT-AS1, MED11, MATN4, NDUFV3, SLC16A5, BMP8B, PRRG2, PIWIL4-AS1, SIGIRR, EIF5B, LINC00964, ZNF740, SLC19A1, ENSG00000226659, AAR2, CPLX2, G3BP2, LOC101926964, MYL11, SETDB1, CHIC1, NQO1, ENSG00000257624, AKAP17A, CCDC138,
MBOAT2, EOLA1-DT, SRSF2, SYNGR4, ENO3, DDX60, ENSG00000232605, ZSCAN16, LCE2C, SUPT20H, LOH12CR2, TMEM123, ARHGAP23, OSTC, ALG10, TPRA1, KRR1, LMTK2, LCORL, SMTN, MIR3659HG, PSMG3, MLYCD, KCTD17, PREX1,
MICU1, MIR219A1, PEMT, BMS1P4, TP53I13, CRYBG3, SNX4, AL133297.1, AC078883.2, RNF216, ENSG00000229365, PALS2, BZW1-AS1, ENSG00000276637, AC004908.2, ENSG00000260668, ENSG00000253395, BRI3, HCCS, PPM1B, TCIRG1, LDLRAD2, BOC, SIPA1, NGLY1,
ENSG00000278045, LINGO1, AC074099.1, ARHGEF19-AS1, EIF1, ENSG00000232354, CRIP2, MCM2, PLEKHG2, KBTBD4, MOSPD3, GAS5, NBEAP2, GSPT2, MSL3, PTPN13, MFN2, HSPH1, WDR44, RBM22, ARHGEF39, FH, ARHGDIA, BMP1, BAZ1B,
CCNE2, ENSG00000234645, SNHG12, AC080013.5, USP33, SLF2, NDOR1, BBLN, TMED5, TZMP1, TMEM44, OXSR1, LANCL1, AC120498.9, AP000781.1, ICA1L, PLOD2, TOMM6, MON2, TUBB2B, USP6NL, MRPL43, ZNF597, HARBI1, DNHD1,
CROT, ENG, HAUS5, GATA2, CCDC137, LSM4, PTPN21, SAPCD1, SMIM20, SON, PPP2CA, ENSG00000281010, USP27X, POLD4, CRTC2, AC073896.4, LOC102723324, MTX2, AL669970.2, PLEKHM3, PDXDC1, ENSG00000229046, IFRD1, HS1BP3, ENSG00000271115,
UBE2V1, SNHG3, ENKD1, AC091729.2, SGPL1, FCHO2, AP4B1, OXNAD1, AC005837.4, CRTC3-AS1, NKX3-2, DORIP1, CCDC14, TMEM116, RPSAP25, GABRG1, NFIB, ENSG00000236677, ACBD3, PSTPIP2, ENSG00000260526, STAG1-DT, TTC39C, AL021707.6, SHROOM3,
GJB5, ENSG00000237797, TM4SF19-AS1, TOR1B, DCTPP1, MIR8073, PHLPP1, ERMP1, ACTN2, EPM2A-DT, SMC2, VGLL2, RNF25, LARGE2, DEDD, TFE3, JMJD7-PLA2G4B, RBM12B-DT, SIAH1, RNF14, EPC1-AS1, MADD, RPL38, TMC8, KIZ,
PEX11A, ANKRD11-AS3, RBM39, AC107373.2, DNAJC9-AS1, MRPL38, SCAF1, POLG, CCDC159, GPRIN2, PARS2, GRAMD1B, LIMS1, PPP4R1, ZBTB21, UHMK1, ESCO1, DEPDC1B, PPAT, KIF17, SDAD1P1, NEDD4, EEF1B2, TM9SF2, ENSG00000233720,
NOSIP, LINC01990, HPF1, CDK2, ENSG00000272888, WDR3, HIP1, LRRC8A, HYCC1, C1QTNF7-AS1, DGAT1, GUCY1A1, TMEM217, ALDH1L1-AS2, ENSG00000274322, PEX1, PIH1D2, SLC4A7, AC100778.3, VPS39, MZT1, MAPK6-DT, ENSG00000256745, CSF1, AIRE,
TBCA, RNU6-982P, CIRSR, AC069185.1, SYN3, PITX3, SLC12A4, PRDX5, ARAF, COX19, OGFOD1, ME3, TYMP, PRR29, THYN1, LOC100506235, C2CD3, ENC1, ATP5F1A, CTNNBL1, MIR9-1HG, IMMP1L, SERPINH1, GNPDA1, TRBJ1-3,
AGO2, ENSG00000243696, AL137856.1, ENSG00000269476, HSPG2, LOC102723701, KRI1, MCM10, PRRC2B, ENTR1, PATL2, EFNB1, MAP3K12, PADI4, CNN3, RHPN1-AS1, STMP1, RBPMS, GSKIP, MPHOSPH9, STPG2, INTS4, ALDH7A1, MAPRE2, SIGMAR1,
UBA6, LTBP3, FOXC1, CRYZL2P, TP53I11, TAF13, ENSG00000215154, TRIM59, MMP1, HAL, ENSG00000204860, MIR4727, GSK3B, TCEANC2, MTIF3, TSNAX, PLAAT3, LINC02199, UPP1, ZNF267, CAPN10, ENSG00000274471, AL627171.1, ALG10B, RPL32P18,
METTL17, CLBA1, SNHG8, IL1RAP, SUPT4H1, CEP131, ENSG00000257379, LMF1, AL138966.2, NDUFV1, MED7, TARS1, TRIOBP, ZSCAN31, AC022613.2, CDC14A, ENSG00000119812, PPP3CB-AS1, RBM48, LINS1, SLX4, ENSG00000267245, CHD6, PLPP5, MAT2A,
ENSG00000272853, ABHD11, CACTIN-AS1, FBXL19-AS1, ZNF432, ENSG00000239254, UBA1, GNPAT, MRPL28, TUT1, CYB561D2, ENSG00000215734, VAC14, IL17RD, LARS2, PUS10, DCUN1D5, UBB, P2RY11, RCAN1, AP001269.4, RIN2, NCR3LG1, ENSG00000283430, APTX,
CDK5RAP1, RNA5SP452, PLXNB1, ENSG00000198948, ZFAND3-DT, AC080188.1, BCL6, DDX3X, IRF4, SCRN2, AC021016.3, TRIB3, AL359764.1, POLR2B, RBM33-DT, ZNF566, ARF1, CUL4A, FBXO42, METTL2B, ENO1, RPS6KA2, VTN, ENSG00000228055, AC005786.2,
SPIN4, GTF2IP12, MIR4453HG, UTP23, SARNP, LINC02761, PSMC6, GOSR1, C2orf42, TRPC7, POLR3C, BARD1, STAU2-AS1, UBTF, ARHGAP5, CCAR1, AIRN, RAB3GAP2, FAM180A, CUL2, AC104116.1, ENSG00000212541, ENSG00000223734, MTG2, ZDHHC6,
RPL6, POLR2C, RHBDD2, HMGN5, ENSG00000271991, SLC2A12, FBH1, MTFR1L, DECR2, KCTD13, PIH1D1, TMEM268, BMP8A, TMEM214, VGLL4, KIAA1755, AKAP13, PELP1-DT, PTK2B, S1PR1, AF213884.3, PCBP3, CANT1, SLC35D1, ZNF747,
MGAT4B, RN7SL479P, CEP20, GUSBP11, MIR6500, NTRK3, FBXO24, ENSG00000262681, TMEM50A, NELFA, UBAC2, CCDC195, DNAJB14, AC093620.1, EIF4G1, PAK1, AC007493.2, CIMIP5, ATF7, RPL23, RUSC2, SLC43A3, TUBG1, ENSG00000217612, COQ6,
HERC3, CD93, DRG1, MIR4515, VPS25, B4GALT1, ENSG00000267191, MIR3180-4, ENSG00000202360, ENSG00000263020, LINC01305, ZBTB7C, ENSG00000230658, FOXJ2, LINC00640, NMRAL1, RNA5SP283, CDC20, SNRPE, MYL6B, BLOC1S1, LINC02733, AC079305.1, CD320, RN7SKP11,
MAP2K3, MIR4664, ST3GAL5, ENSG00000264187, CSTF1, KATNA1, FAM21EP, HBEGF, NDUFA6-DT, AC007881.3, PCDHB1-AS1, RHOF, CMKLR2, ENSG00000267129, FAP, CRAT37, SPTB, PRKRA, TMLHE, ENSG00000265451, AC073508.3, USP3-AS1, WFS1, ITM2B, ACSF3,
SPICE1, IGDCC3, DNAAF10, BEGAIN, CFAP70, MCCC2, DERL2, PPP1R18, PTPN12, CDC42BPB, LYPLAL1-DT, GPS2, ABHD14A, AL157392.3, ENSG00000264834, SERPINB1, MRPL3, ERAP1, FRG1HP, PRKCI, CCDC32, ZNF599, GPR199P, FAABTP, ZKSCAN4,
FGFR1, GTF2A1, EFCAB6, SLC25A53, H4C8, SNORA16A, HNF4A-AS1, COQ8A, PHF20L1, CRTC3, DALRD3, GALNT8, ENSG00000229840, DNAJC1, ENSG00000240875, ZNF782, PIP5KL1, AAGAB, ENSG00000280319, DNAJA4-DT, TIMELESS, SART1, MED30, TSLIG3B, EIF3F,
PKM, HECTD1, TPM3, LINC00921, SPC25, SUPT3H, SETX, ENSG00000267334, BMAL2-AS1, TRAPPC2L, SLC25A21, PHC2, SPATA12, SPIN3, TBC1D16, PARP1, ENSG00000268157, FOXL2NB, TBC1D25, LEPR, AC211433.2, NUAK1, ZSCAN5C, DPY19L2P1, NUDT7,
PSMD6, FKBP4, PDE7B-AS1, TMEM200B, ZNF233, CIBAR2, ADAT1, PRPF19, PPP3CA, NDUFS1, PARP6, RAB8B, FRMD4A, MAP3K3, MIR132, LOC101928881, GCC2, MORF4L1, WNT5A-AS1, ENSG00000196096, USP21, PRKAR2A-AS1, SFXN5, CD40, SEC14L5,
TRPM4, HOXB13, SF3B5, DNAJB2, MYMX, ENSG00000279822, TRADD, PRH1-PRR4, CWC27, ENSG00000181135, AF129408.1, ST6GAL2, CCDC28A, ENSG00000260404, ENSG00000258578, AGGF1, TMEM223, CCNB2, SHISA5, RPLP2P4, AC011481.1, CCT4, FBXO25, ENSG00000242613, IRF2-DT,
MIR4757, ESYT2, PYGO2, DENND6B, MTRF1L, TRIM25, RTRAF, AL139288.1, AL050403.2, DBNL, RBM34, SUPT5H, SLC7A6, LINC02863, SLC25A18, ENSG00000267140, ENSG00000247570, PCDHGA3, AC108134.2, RAPGEF5, ZNF511, AC004771.4, CYB5A, ADAMTSL5, CCDC88A,
TGM2, PSMD14, C1RL-AS1, BICD2, BRD1, MED28-DT, AC009133.2, RNASEH2C, SYVN1, DYNC1I1, ZNF284, ST20-MTHFS, VPS41, AL358473.1, MAP3K14, ATG4B, RPS6KB1, PPRC1, WDR54, SPOCK3, TTC19, PRAF2, AC108002.1, ZBTB14, RNF144B
